GO term: sterol biosynthetic process
Species: Danio rerio
Database: Gene Ontology annotations
Description: The chemical reactions and pathways resulting in the formation of sterols, steroids with one or more hydroxyl groups and a hydrocarbon side-chain in the molecule.
Identifier: GO:0016126
Synonyms: sterol anabolism; sterol biosynthesis; sterol formation; sterol synthesis
Parent terms: is a steroid biosynthetic process; is a sterol metabolic process
Child terms with annotated genes: cholesterol biosynthetic process (7); zymosterol biosynthetic process (4)
Aspect: biological process
Evidence codes: IEA electronic annotation

Genes annotated directly (3):
- dhcr7 (7-dehydrocholesterol reductase): involved in, IEA
- si:ch1073-429i10.1 (si:ch1073-429i10.1): involved in, IEA
- sqleb (squalene epoxidase b): involved in, IEA

Further genes annotated to more specific terms (8):
- fdft1 (farnesyl-diphosphate farnesyltransferase 1)
- ch25hl1.1 (cholesterol 25-hydroxylase like 1, tandem duplicate 1)
- msmo1 (methylsterol monooxygenase 1)
- mvda (mevalonate (diphospho) decarboxylase a)
- apoa1a (apolipoprotein A1a)
- ch25h (cholesterol 25-hydroxylase)
- ch25hl1.2 (cholesterol 25-hydroxylase like 1, tandem duplicate 2)
- insig1 (insulin induced gene 1)
